Organism: Drosophila melanogaster
Source: FlyBase phenotype annotations (phenotypic class, or the anatomical structure affected)

Genes whose perturbation gives this phenotype (2):
- fru (fruitless): fru<Δtra> PMID:15935765
- lz (lozenge): lz<3> PMID:3129325; lz<48f> PMID:3129325

Further genes annotated to more specific terms (1):
nub

Phenotype: antennal lobe glomerulus VL2
Ventro-lateral glomerulus of the adult antennal lobe. It is composed of two compartments which together lie dorsolateral to glomerulus VL1.
Identifier: FBbt:00003955
Synonyms: antennal glomerulus VL2
Parent terms: is a adult thermosensory antennal lobe glomerulus
Child terms with annotated genes: antennal lobe glomerulus VL2a (2); antennal lobe glomerulus VL2p (1)
